# Heterochromatin Formation (GO:0031507)

Organism: Homo sapiens
Source: Enrichr library GO Biological Process 2026
Set type: genes annotated to a Gene Ontology biological process
Resource: http://www.geneontology.org/

Genes (131):
PHC1, PHF1, SMARCA5, ZNF512B, H2AC14, RBBP7, NRDE2, HNRNPU, EZH1, RBM15B, H2AC18, H3Y1, EZH2, H2AC25, H3-5, H2AC12, BMI1, AEBP2, CBX1, SIN3A, LMNB1, L3MBTL1, ZNFX1, CBX3, POLE3,
RBM15, TNP1, MACROH2A1, HDAC2, H3C13, H2AC21, SMARCAD1, H2AC6, HDAC8, ARB2A, CSNK2B, BCORL1, YAF2, LMNA, H2AB1, CBX4, SCMH1, H3-7, RNF2, SMARCA2, PCGF6, MGA, H2AB2, MTF2, H2AZ2,
LRIF1, H2AP, UBR2, PHC2, LCOR, UHRF1, PCGF1, RB1, CBX2, KMT2D, SPTY2D1, PHF19, EPOP, BCOR, SUZ12, H3-4, L3MBTL2, MPHOSPH8, H1-0, CBX5, HMGA2, YTHDC1, SIRT1, AUTS2, SUV39H2,
H2AC1, CBX7, SIRT2, SMARCA4, H2AL3, CBX8, PCGF2, CENPA, JARID2, H3-3A, RSF1, METTL3, G2E3, CSNK2A2, H2AC11, PPHLN1, H2AJ, PCGF3, H3Y2, H2AC4, MORC2, E2F6, DNMT3A, PCGF5, SMCHD1,
H2AX, TRIP12, RYBP, UBR5, HMGB1, RING1, EED, HNRNPK, H2AC20, CBX6, BAP1, H2AC7, BAHD1, H2AZ1, PHC3, H1-2, H3C1, KDM2B, SUV39H1, RBBP4, SMARCA1, MACROH2A2, CSNK2A1, SPEN, ZNF512,
SKP1, LMNB2, HDAC1, MAX, TASOR, TFDP1
